Gene set: G29068FM
Species: Homo sapiens
Database: Harmonizome dataset GlyGen Glycosylated Proteins
Link: https://glygen.org/glycan/G29068FM
Set type: glycan
Association: protein-ligand (chemical) associations curated from protein association studies
Measurement: association by literature curation

Genes (215):
HEG1, LAMP3, EMILIN2, RELN, COL26A1, FMOD, GSN, FGFBP2, ERP44, HIP1R, SLC39A5, KIAA0319L, FBLN2, IGFBP6, EFEMP1, SORL1, A1BG, F5, SERPING1, FGL2, ALB, HGFAC, SPP1, IGHA1, F8,
PLXNB1, SERPINE1, GOLIM4, GNPTG, ADAMTSL4, IL18BP, NRXN2, PRELP, IGFBP3, NPNT, PCOLCE2, VWA1, COL15A1, HTR1B, YIPF3, PDPN, CELSR1, CFHR5, CAMP, COL12A1, POSTN, ADGRE5, FGA, ZYX, SLC29A1,
CPXM1, NEO1, SEZ6L2, INSR, ITIH4, MFAP2, VCAN, HPX, ENO1, ROBO4, SPARCL1, BSG, LTBP2, LRCH4, CA9, SDC1, APOL1, MAN1B1, CSF1, IGHD, SERPINC1, TNXB, GPR108, APOC2, C1orf56,
CD248, MUC1, TFRC, CD99L2, TMEM176A, SERPINA6, C4BPA, SMO, FSTL1, COL6A3, MGAM, SLC52A2, FAS, THBS4, FBLN5, PGLYRP2, VWF, IGLL1, LMAN1, ULBP3, AEBP1, CD300LF, CPD, F3, CLEC11A,
CXCL16, LPA, MRC1, HSPG2, LTBP4, TFPI, MAN1C1, PTPRG, ITGA2B, PRKCSH, GYPA, ANGPTL2, ADAMTS4, CD8A, LDLR, DAG1, FBLN1, LTBP1, ARMH4, CD300E, HABP2, CD14, KRTDAP, CX3CL1, SVEP1,
CUBN, MERTK, PODXL, PAM, PLG, SERPINA3, PLXDC1, SHISA9, AHSG, EPN2, MANSC1, ANGPTL3, HAUS5, NID2, SUSD2, CRTAC1, GPC4, COL18A1, PLXDC2, ITIH2, NPTXR, NUCB1, QSOX2, GOLM2, SLC5A1,
EMCN, CLEC14A, PAPLN, AOC1, C9, SERPINF2, FXYD5, FN1, LRP2, LRP1, ANPEP, ECM1, C4A, SERPINF1, A2M, MMP14, TXNDC5, MFAP5, ASPH, ENPEP, TINAG, NECTIN1, GGT5, CD163, GYPB,
MXRA5, ACAN, IGF2, SERPIND1, NRG1, APOF, SUSD5, IGHG3, ADGRF5, COL3A1, APOE, ECSCR, SELENOP, OSCAR, APP, APOA2, KLK3, PRG4, AGRN, CANX, LILRB4, MMP2, ADAMTS13, P4HA2, KNG1,
ACE2, PI16, GOLM1, F9, COL4A2, COL14A1, VTN, PDGFD, F12, ADGRA2, HYOU1, SERPINA1, TMEM17, EMILIN1, NID1
